Gene list: plasma - Small Intestine
Species: Homo sapiens
Database: Enrichr library HuBMAP ASCTplusB augmented 2022
Set type: marker genes of a cell type
Resource: https://hubmapconsortium.github.io/ccf-asct-reporter/

Genes (101):
IGKV4-1, MEP1B, TNFRSF17, JCHAIN, IGHA1, IGHA2, RP4-569D19.5, CYP3A4, S100A14, ACE2, ALDH1A1, RBP2, IGHG1, IGLV2-14, RP11-139K1.2, APOC3, ALDOB, IGLV2-23, APOA1, AC110615.1, SLC4A4, ONECUT2, CYP2C18, SLC2A2, PIGR,
UGT2A3, APOB, TM4SF4, SLC6A19, IGLC3, VNN1, ALPI, ITLN2, CLDN3, SLC5A1, IGKC, DEFA5, ADIRF, GIMD1, AKR1B10, APOA4, UGT1A8, DMBT1, IGHG2, LPAR4, INSYN2A, DEFA6, PGC, IGLL5, SLC26A3,
IGLC7, MTND2P16, TMPRSS15, FOLH1, S100G, CPA3, MTTP, KRT20, AMPD1, CCL25, HNF4G, C1QA, IGLC1, IGHM, OTC, IGHG4, AKR7A3, UGT2B7, REG1A, RP11-452N17.1, CXCL14, ADH1C, AGR2, CCDC152, REG3A,
IGLC2, FABP2, CCK, SI, FBP1, MYRFL, FABP1, IGLV6-57, GSTA2, GIPC2, GBA3, PLA2G2A, GSTA1, AADAC, IGHGP, RP11-777B9.5, AGR3, MGAM, MS4A7, IGLV2-8, IGLV2-11, C3orf85, CLCA1, PLAAT2, MME,
IGHV3-7
